Organism: Drosophila melanogaster
Source: Alliance of Genome Resources disease annotations
Evidence codes: IEA electronic annotation

Associated genes (2):
- SdhC (Succinate dehydrogenase, subunit C): implicated via orthology, IEA based on SDHC (Hsa)
- SdhCL (Succinate dehydrogenase, subunit C-like): implicated via orthology, IEA based on SDHC (Hsa)

Disease: pheochromocytoma/paraganglioma syndrome 3
A paraganglioma characterized by the development of neuroendocrine tumors, usually in adulthood that has material_basis_in heterozygous mutation in the SDHC gene.
Identifier: DOID:0061218
Synonyms: extraadrenal pheochromocytoma and cervical paraganglioma; familial extraadrenal pheochromocytoma; familial glomus tumors 3; hereditary extraadrenal paragangliomas; Paragangliomas 3; PGL3
Parent terms: is a Hereditary Paraganglioma-Pheochromocytoma Syndromes
